Phenotype: secretory granule
Species: Drosophila melanogaster
Database: FlyBase phenotype annotations (phenotypic class, or the anatomical structure affected)

Genes whose perturbation gives this phenotype (1):
- Rab26 (Rab26): Rab26<CRISPR> (larval stage) PMID:36600084; Rab26<EYFP> (larval stage) PMID:36600084; Rab26<EYFP> (ectopic, prepupal stage) PMID:36600084
